20436685-ST4-2
Homo sapiens, Harmonizome dataset GeneSigDB Published Gene Signatures

Study: PMID:20436685
Link: http://genesigdb.org/genesigdb/signaturedetail.jsp?signatureId=20436685-ST4-2
Set type: PubMedID
Association: gene-PubMedID associations by PubMedID of publication reporting gene signature
Measurement: association by data aggregation

Genes (506):
B3GNT1, ADCY2, SERHL2, MGRN1, MGP, WIZ, C7orf25, SOS1, LGALS3, APBB1, HLF, TBC1D9B, GAS1, NPC1, CAMK2B, STX1A, VCX2, IFI16, NFIB, ARHGEF3, INTS9, ISCU, ART1, RPL36AL, NLRP2,
OPCML, HEG1, CFAP46, SRSF2, IGFBP4, SUV39H2, MR1, PDE3A, EFEMP1, WRAP53, MT1E, BMI1, LMNA, HOXB8, ZBTB1, ZFP36L1, COL1A1, SLC6A2, SORBS1, TRIO, MAPRE3, APOOL, PINK1, B3GALT2, MPG,
MYOZ2, PTGER3, ZFHX3, DOCK9, APOBEC3G, MAP2K7, HGD, IGF1R, ELOCP3, DGCR2, NUMB, TUT1, TSPYL1, MFAP3, MTUS1, KNL1, PDLIM7, UPK3B, CCND2, GJA5, ID2, GLUL, ASGR2, TMSB4X, RAP2A,
EIF4H, SIM1, CSPG4, RPS11P1, MEP1A, EXOG, DESI2, FGFR1, CH25H, TSC2, HMG20B, MT2A, XDH, DKK3, ZFAND5, MIDEAS, BCL3, NUDCD3, ARC, NRXN3, CALB1, C1R, CREB5, SSR1, CEP63,
MT1H, KPTN, BCL7B, CLSTN2, DCAF13, MAGEA2, RARRES1, C7, HSPA1A, ASB1, TAPT1, MXRA5, KLF6, SEC62, UBE2E1, C3, DSC3, LTB4R, ANAPC13, SIGMAR1, HFE, POLR2M, LRP1, TRGV7, LLPH,
NTRK1, CD151, IL13RA1, RASSF9, RUNX1T1, CYP3A5, PTPRR, TRADD, CNTNAP2, TPTE, TENT5A, PDHA2, IFITM3, WNT5A, L1TD1, SEMA3B, ZC2HC1C, ABCB6, ARCN1, MUC7, RABEP2, CASKIN2, CYP1A2, VSX1, ANO2,
DNAAF4, ADIRF, B4GALT4, RGS2, SELPLG, FTCD, FYN, TRIM9, NACA4P, TSC22D3, MUC3A, PIP4K2B, CKMT1A, KRT5, EFCAB14, SLC25A32, CLOCK, SLC6A20, TMED10, ADARB2, KLF4, SLC38A12, LDHA, SERINC5, IKBKG,
CD163, IFIT5, NR4A2, SYCP2, KLK11, LXN, AGFG2, RRAGA, BPGM, ATP10B, PRRC2A, ANXA2, CRIM1, BNIP3, AP5Z1, GPAA1, LRRN3, SIRPA, KLK2, KRT19, LRRFIP1, MCM3AP, NCR1, UTF1, ANK2,
TPM1, KHK, IGHV5-78, SLF2, MTTP, MZF1, COL11A1, FLG, NEDD9, PRB2, MFN2, KLF10, MC2R, ELP6, HOXA10, MT1M, ADAR, LAMA4, HPGD, KIR2DL4, CRYAB, SPRR2G, GCNT1, ITGB1, BTN1A1,
TEF, OBSL1, CSN2, ACVR1B, ZNF224, RPL27, GATA6, IGHG1, TMEM259, RASGRF1, RNF34, CHD5, LCOR, PDGFD, ADD1, PAFAH2, SERPINB10, MMP15, BASP1, TOB1, CEP250, ZNF227, ANXA8, LGALS3BP, HS3ST1,
GNB5, BPNT1, MSTO1, TRAPPC9, TNN, HSPA1B, DLX6, MAPK7, NOX4, NR4A1, GABRB1, KRT8, RNF6, LY6E, HMGA1, NF1, RFPL2, DAPK1, CAMK1D, KLRC4, TNNT2, CIB2, FTH1, DAB2, CDC42,
IGFBP6, PLA2G2E, ITGA2B, DNAJB1, BMP1, DDX3X, IGLV3-25, PICK1, LILRB4, HES1, GALNT10, SIX3, UBE4B, RNF10, CEBPD, TTLL2, RARG, SOX30, AKAP13, GNAS, MAOB, EDA, OR1E1, HABP4, PPP1CB,
SBSPON, PPP3CC, UGT2A3, IFITM1, TFPI2, RPS27, UCP3, CLIC4, ABCG2, SCG3, CXCR6, BAG5, RORB, HMOX2, PGGT1B, REM1, FARSA, SERPINA1, SQOR, MIR671, KAT8, KTN1, GAS7, TNP2, SEPTIN7,
CDADC1, EIF1B, NUP160, UBE2I, POFUT2, PTEN, TIMP1, UNC93A, PARD6B, UPK3BL1, ETV1, CD81, LGALS8, MCL1, ORAI2, GULP1, GATM, MXD4, GUK1, RTL8C, DCLK2, IER2, PCSK2, CLDN15, CADM4,
HTR6, MBNL1, RET, DIPK1A, GABRA6, RGS11, RRAS, SPI1, PTGDR2, STIMATE, SEMA3C, DEFA4, LOXL1, CPE, GADD45B, CCL24, AASDHPPT, BNC1, MAPT, TSPY10, CDO1, PYGL, ALDH3B2, DCSTAMP, HOXD11,
RIOK3, TARDBPP1, CNN3, NPAS3, SHFL, DTX3, RAPGEF2, SEC31A, PDPN, SHC1, TMOD1, UROD, HS2ST1, NSD1, NAP1L3, YIPF6, PAX9, SSBP3, LUM, ETS2, CACNA1H, JUN, LTB, CD36, LHX2,
ARFIP2, GDPD2, BAX, ANK1, SPTBN1, MT1X, SERPING1, AMMECR1, TCEAL2, TXNIP, HMCES, FOS, DCHS1, KCNE4, SNCA, BCO1, REEP1, DCN, MYRF, GRIP2, FXR2, MED24, MAX, CCL17, TCOF1,
CCR7, AKR1C2, GRIN2A, EZR, IFITM2, PSAT1, ATP2C2, CHD9, IL17B, TDRD1, LPP, IGFBP5, MYO9B, ZNF394, ID3, POU4F3, TRPA1, GPX3, MIR1226, SPCS3, UBOX5, RAB4B, OTUB2, YWHAH, PYGM,
STX5, BLVRA, IL6ST, TNFRSF13B, TRIOBP, SULF1, CHRDL1, PHLDA1, SUPT6H, KDR, IFNA6, BRF1, NUCB1, HPN, HCG9, RDH8, ARL4D, SLC25A37, RND2, TLE4, TNS1, GABARAPL3, NAB1, PDGFC, GPC1,
FRMD4B, KCNJ8, AMELX, SYNPO2, CFLAR, TBCE, LUZP4, ING1, TSC22D2, EIF1, HOXC10, ALDH1A3, POLR3B, GHRHR, TPSAB1, ME1, RUNX1, C4B, CLDND1, MOXD1, UBC, GDF3, PTPN1, MEIS2, UBB,
ARK2N, KCND3, CRHR1, HTRA1, LEPROT, RCAN3
